GO term: fatty acid synthase activity
Species: Candida tropicalis MYA-3404
Database: Gene Ontology annotations
Description: Catalysis of the reaction: acetyl-CoA + n malonyl-CoA + 2n NADPH + 2n H+ = long-chain fatty acid + n+1 CoA + n CO2 + 2n NADP+.
Identifier: GO:0004312
Synonyms: fatty-acid synthase activity
Parent terms: is a acyltransferase activity, transferring groups other than amino-acyl groups
Aspect: molecular function
Evidence codes: IEA electronic annotation

Genes annotated directly (2):
- FAS1 (tetrafunctional fatty acid synthase subunit): enables, IEA
- FAS2 (trifunctional fatty acid synthase subunit): enables, IEA
